microRNA set: RP11-146F11.1
Species: Homo sapiens
Database: miEAA, NPInter mature

microRNAs (1):
- hsa-miR-106a-3p
